microRNA set: Head And Neck Neoplasms
Species: Homo sapiens
Database: miEAA, HMDD precursor

microRNAs (85):
- hsa-let-7f-1
- hsa-mir-142
- hsa-mir-204
- hsa-mir-34a
- hsa-mir-141
- hsa-mir-99a
- hsa-mir-302a
- hsa-mir-9-1
- hsa-mir-1-1
- hsa-mir-302d
- hsa-mir-130a
- hsa-mir-205
- hsa-mir-196a-2
- hsa-let-7c
- hsa-mir-29c
- hsa-mir-107
- hsa-mir-18b
- hsa-mir-130b
- hsa-mir-134
- hsa-mir-95
- hsa-mir-101-1
- hsa-mir-200c
- hsa-mir-9-2
- hsa-mir-302f
- hsa-mir-7-3
- hsa-let-7a-1
- hsa-mir-155
- hsa-mir-15a
- hsa-mir-181d
- hsa-mir-9-3
- hsa-mir-138-2
- hsa-mir-181a-2
- hsa-mir-744
- hsa-mir-7-2
- hsa-mir-31
- hsa-mir-223
- hsa-mir-146b
- hsa-mir-193b
- hsa-let-7a-2
- hsa-mir-143
- hsa-let-7d
- hsa-mir-211
- hsa-mir-101-2
- hsa-let-7f-5p
- hsa-mir-10b
- hsa-mir-363
- hsa-mir-455
- hsa-mir-197
- hsa-mir-1271
- hsa-mir-1-2
- hsa-mir-302c
- hsa-mir-499a
- hsa-let-7a-5p
- hsa-mir-302b
- hsa-mir-203a
- hsa-let-7b
- hsa-mir-195
- hsa-mir-145
- hsa-mir-18a
- hsa-let-7f-2
- hsa-mir-504
- hsa-mir-100
- hsa-mir-133a-1
- hsa-mir-149
- hsa-mir-21
- hsa-mir-146a
- hsa-mir-125b-2
- hsa-let-7g
- hsa-mir-375
- hsa-mir-885
- hsa-mir-125b-1
- hsa-mir-302e
- hsa-mir-26b
- hsa-mir-138-1
- hsa-mir-125a
- hsa-let-7a-3
- hsa-mir-491
- hsa-mir-133a-2
- hsa-mir-181b-1
- hsa-let-7e
- hsa-let-7i
- hsa-mir-27b
- hsa-mir-181b-2
- hsa-mir-7-1
- hsa-mir-221
